regulation of mRNA processing
Canis lupus familiaris, Gene Ontology annotations

Any process that modulates the frequency, rate or extent of mRNA processing, those processes involved in the conversion of a primary mRNA transcript into a mature mRNA prior to its translation into polypeptide.

Identifier: GO:0050684
Parent terms: is a regulation of mRNA metabolic process
Regulates: regulates mRNA processing
Child terms with annotated genes: regulation of mRNA 3'-end processing (8); regulation of mRNA splicing, via spliceosome (74); positive regulation of mRNA processing (9); negative regulation of mRNA processing (10)
Aspect: biological process
Evidence codes: IBA biological aspect of ancestor; IEA electronic annotation

Genes annotated directly (4):
- DHX9 (DExH-box helicase 9): involved in, IBA; IEA
- NCBP1 (nuclear cap binding protein subunit 1): involved in, IBA; IEA
- PTCD2 (pentatricopeptide repeat domain 2): involved in, IEA; IBA
- SRPK3 (SRSF protein kinase 3): involved in, IBA; IEA

Genes annotated directly: involved in, IEA (8):
- SAFB2 (scaffold attachment factor B2)
- SLTM (SAFB like transcription modulator)
- SRPK2 (SRSF protein kinase 2)
- SRPK1 (SRSF protein kinase 1)
- KAT8 (lysine acetyltransferase 8)
- IWS1 (interacts with SUPT6H, CTD assembly factor 1)
- RBM8A (RNA binding motif protein 8A)
- SAFB (scaffold attachment factor B)

Further genes annotated to more specific terms (79):
THRAP3, KHDRBS3, KHDRBS2, NOVA1, RBM20, RPS6KB1, RBM15, SON, AHCYL1, CCNL2, KHDRBS1, SMNDC1, RBFOX2, RBM7, SRRM1, SRSF4, LOC607384, CSTF3, CELF1, NOVA2, PRDX6, CCNL1, PCBP4, ZFP36L1, SF3B4,
RBFOX3, U2AF2, RBM24, JMJD6, CELF4, PUF60, A0A8I3NY26, RBM25, HNRNPL, RBM23, CELF3, CLP1, DAZAP1, QKI, CELF5, RBM11, TIAL1, RBM5, RBM14, CSTF1, LARP7, SRRM4, METTL16, TIA1, RBM15B,
YTHDC1, SF3A1, NSRP1, DHX36, SRSF7, SRSF5, NUP98, SRSF10, RBM39, SRSF3, SF1, A0A8I3Q4U9, CDK9, DDX17, CDK11, SRSF9, SAP30BP, SRSF6, DDX5, ZBTB7A, RBFOX1, THUMPD2, C1QBP, A0A8I3Q5U1, RBM4B,
A0A8I3Q3B3, WTAP, PTBP1, CELF6
